Relations of Homo sapiens HDAC11 in curated interaction databases, through Pathway Commons

HDAC11 interacts with ACIN1 (IntAct/BioGRID) [PMID 23752268]; ADD3 (IntAct/BioGRID) [PMID 28514442]; ADNP (IntAct/BioGRID) [PMID 23752268]; AGPS (IntAct/BioGRID) [PMID 23752268]; AIFM1 (IntAct/BioGRID) [PMID 23752268]; AKAP8 (IntAct/BioGRID) [PMID 23752268]; AKAP8L (IntAct/BioGRID) [PMID 23752268]; AMD1 (IntAct/BioGRID) [PMID 28514442, 33961781]; ATAD2 (IntAct/BioGRID) [PMID 23752268]; ATG2B (IntAct/BioGRID) [PMID 23752268, 28514442, 33961781]; ATP2A3 (IntAct/BioGRID) [PMID 23752268]; BAG2 (IntAct/BioGRID) [PMID 23752268]; BAZ1B (IntAct/BioGRID) [PMID 23752268]; BCLAF1 (IntAct/BioGRID) [PMID 23752268]; BDH1 (IntAct/BioGRID) [PMID 23752268]; CAD (IntAct/BioGRID) [PMID 23752268]; CALCOCO2 (IntAct/BioGRID) [PMID 28514442, 33961781]; CALU (IntAct/BioGRID) [PMID 23752268]; CCT2 (IntAct/BioGRID) [PMID 28514442, 33961781]; CCT3 (IntAct/BioGRID) [PMID 23752268, 28514442]; CCT4 (IntAct/BioGRID) [PMID 23752268, 28514442, 33961781]; CCT6A (IntAct/BioGRID) [PMID 28514442]; CDC25A (BioGRID) [PMID 26967250]; CDKN1A (IntAct/BioGRID/HPRD) [PMID 16169070]; CDT1 (BioGRID) [PMID 19276081, 20980834].
HDAC11 interacts with CEBPZ (IntAct/BioGRID) [PMID 23752268]; CLPB (IntAct/BioGRID) [PMID 23752268]; CLUH (IntAct/BioGRID) [PMID 28514442, 33961781]; CPT1A (IntAct/BioGRID) [PMID 23752268]; DDX20 (IntAct/BioGRID) [PMID 23752268]; DDX27 (IntAct/BioGRID) [PMID 23752268]; DDX39A (BioGRID) [PMID 32393512]; DICER1 (IntAct/BioGRID) [PMID 23752268]; DKC1 (IntAct/BioGRID) [PMID 23752268]; DNAJA1 (IntAct/BioGRID) [PMID 23752268]; DNAJA2 (IntAct/BioGRID) [PMID 23752268]; DNAJA3 (IntAct/BioGRID) [PMID 23752268]; DNAJB11 (IntAct/BioGRID) [PMID 23752268]; DNAJB2 (IntAct/BioGRID) [PMID 23752268]; DNAJB6 (IntAct/BioGRID) [PMID 23752268]; DNTTIP2 (IntAct/BioGRID) [PMID 23752268]; EBNA1BP2 (IntAct/BioGRID) [PMID 23752268]; ERLIN2 (IntAct/BioGRID) [PMID 23752268]; ETV5 (IntAct/BioGRID) [PMID 23752268]; GCFC2 (IntAct/BioGRID) [PMID 23752268, 28514442, 33961781]; GCN1 (IntAct/BioGRID) [PMID 23752268]; GEMIN2 (IntAct/BioGRID) [PMID 23752268]; GEMIN4 (IntAct/BioGRID) [PMID 23752268]; GMNN (BioGRID) [PMID 20980834]; H1-10 (IntAct/BioGRID) [PMID 23752268].
HDAC11 interacts with H3C1 (IntAct/BioGRID) [PMID 23752268]; H3C10 (IntAct/BioGRID) [PMID 23752268]; H3C11 (IntAct/BioGRID) [PMID 23752268]; H3C12 (IntAct/BioGRID) [PMID 23752268]; H3C2 (IntAct/BioGRID) [PMID 23752268]; H3C3 (IntAct/BioGRID) [PMID 23752268]; H3C4 (IntAct/BioGRID) [PMID 23752268]; H3C6 (IntAct/BioGRID) [PMID 23752268]; H3C7 (IntAct/BioGRID) [PMID 23752268]; H3C8 (IntAct/BioGRID) [PMID 23752268]; HDAC6 (IntAct/BioGRID/HPRD) [PMID 11948178]; HEATR1 (IntAct/BioGRID) [PMID 23752268]; HHIP (IntAct/BioGRID) [PMID 23752268]; HJURP (IntAct/BioGRID) [PMID 23752268]; HNRNPH1 (BioGRID) [PMID 26760575]; HSD17B11 (BioGRID) [PMID 33961781]; HSD17B12 (IntAct/BioGRID) [PMID 23752268]; HUWE1 (IntAct/BioGRID) [PMID 23752268]; IGF2BP3 (IntAct/BioGRID) [PMID 23752268]; IK (IntAct/BioGRID) [PMID 23752268]; IKZF1 (IntAct/BioGRID) [PMID 23752268]; KDM1A (IntAct/BioGRID) [PMID 23752268]; MAIP1 (IntAct/BioGRID) [PMID 23752268]; MAPK6 (IntAct/BioGRID) [PMID 21900206]; MARCHF1 (BioGRID) [PMID 34385821].
HDAC11 interacts with MCCC2 (IntAct/BioGRID) [PMID 23752268]; MDN1 (IntAct/BioGRID) [PMID 23752268]; MLF2 (IntAct/BioGRID) [PMID 23752268]; MSH6 (IntAct/BioGRID) [PMID 23752268]; MTMR3 (IntAct/BioGRID) [PMID 28514442, 33961781]; MYCBP2 (IntAct/BioGRID) [PMID 23752268]; NDUFA10 (IntAct/BioGRID) [PMID 23752268]; NELFCD (IntAct/BioGRID/HPRD) [PMID 16169070]; NOP2 (IntAct/BioGRID) [PMID 23752268]; NOP56 (IntAct/BioGRID) [PMID 23752268]; NRM (IntAct/BioGRID) [PMID 32296183]; NUP133 (IntAct/BioGRID) [PMID 23752268]; NUP153 (IntAct/BioGRID) [PMID 23752268]; NUP85 (IntAct/BioGRID) [PMID 23752268]; NUP93 (IntAct/BioGRID) [PMID 23752268]; NUP98 (IntAct/BioGRID) [PMID 23752268]; OBI1 (IntAct/BioGRID) [PMID 23752268]; OSBPL3 (IntAct/BioGRID) [PMID 28514442, 33961781]; PAXBP1 (IntAct/BioGRID) [PMID 23752268, 28514442, 33961781]; PDCD11 (IntAct/BioGRID) [PMID 23752268]; PES1 (IntAct/BioGRID) [PMID 23752268]; PHIP (IntAct/BioGRID) [PMID 23752268]; PHYHIP (IntAct/BioGRID/HPRD) [PMID 16169070]; PML (IntAct/BioGRID) [PMID 23752268]; PNN (IntAct/BioGRID) [PMID 23752268].
HDAC11 interacts with POLR2A (IntAct/BioGRID) [PMID 23752268]; POLR2B (IntAct/BioGRID) [PMID 23752268]; PPAN (IntAct/BioGRID) [PMID 23752268]; PPP6R1 (IntAct/BioGRID) [PMID 23752268]; PPP6R3 (IntAct/BioGRID) [PMID 23752268]; PRKDC (IntAct/BioGRID) [PMID 23752268]; PRPF6 (IntAct/BioGRID) [PMID 23752268]; RB1 (IntAct/BioGRID) [PMID 23752268]; RBM12B (BioGRID) [PMID 23752268]; RBM12B-AS1 (IntAct) [PMID 23752268]; RBM14 (IntAct/BioGRID) [PMID 23752268]; RBM22 (IntAct/BioGRID) [PMID 23752268]; RBM28 (IntAct/BioGRID) [PMID 23752268]; RBM34 (IntAct/BioGRID) [PMID 23752268]; RCN1 (IntAct/BioGRID) [PMID 23752268]; RCN2 (IntAct/BioGRID) [PMID 23752268]; RCOR2 (IntAct/BioGRID) [PMID 23752268]; RIF1 (IntAct/BioGRID) [PMID 23752268]; RRP12 (IntAct/BioGRID) [PMID 23752268]; RSRC1 (IntAct/BioGRID) [PMID 28514442, 33961781]; RUNX1 (IntAct/BioGRID) [PMID 23752268]; SCYL3 (IntAct/BioGRID) [PMID 28514442]; SEC16A (IntAct/BioGRID) [PMID 23752268]; SF3A1 (IntAct/BioGRID) [PMID 23752268]; SF3B2 (IntAct/BioGRID) [PMID 23752268].
HDAC11 interacts with SLC25A42 (IntAct/BioGRID) [PMID 23752268]; SMC1A (IntAct/BioGRID) [PMID 23752268]; SMC3 (IntAct/BioGRID) [PMID 23752268]; SMC4 (IntAct/BioGRID) [PMID 23752268]; SMN1 (IntAct/BioGRID) [PMID 23752268]; SMN2 (IntAct/BioGRID) [PMID 23752268]; SNW1 (IntAct/BioGRID) [PMID 23752268]; SON (IntAct/BioGRID) [PMID 23752268]; SRRM2 (IntAct/BioGRID) [PMID 23752268]; STAG1 (IntAct/BioGRID) [PMID 23752268]; SUGT1 (IntAct/BioGRID) [PMID 23752268]; SYNE1 (BioGRID) [PMID 23752268]; SYNE2 (IntAct/BioGRID) [PMID 23752268]; TFIP11 (IntAct/BioGRID) [PMID 23752268, 28514442, 33961781]; THRAP3 (IntAct/BioGRID) [PMID 23752268]; TMPO (BioGRID) [PMID 23752268]; TTC27 (IntAct/BioGRID) [PMID 23752268]; TTF2 (IntAct/BioGRID) [PMID 23752268]; UBR5 (IntAct/BioGRID) [PMID 23752268]; USP25 (BioGRID) [PMID 31746627]; UTP14A (IntAct/BioGRID) [PMID 23752268]; UTP18 (IntAct/BioGRID) [PMID 23752268]; UTP4 (IntAct/BioGRID) [PMID 23752268]; UTP6 (IntAct/BioGRID) [PMID 23752268]; VPS35L (IntAct/BioGRID) [PMID 28514442, 33961781].
HDAC11 interacts with WDR33 (IntAct/BioGRID) [PMID 23752268]; WDR36 (IntAct/BioGRID) [PMID 23752268]; WDR45 (IntAct/BioGRID) [PMID 28514442, 33961781]; WDR74 (IntAct/BioGRID) [PMID 23752268]; WRNIP1 (IntAct/BioGRID) [PMID 23752268]; XAB2 (IntAct/BioGRID) [PMID 23752268]; YBX2 (IntAct/BioGRID) [PMID 23752268]; YBX3 (IntAct/BioGRID) [PMID 23752268]; YLPM1 (IntAct/BioGRID) [PMID 23752268]; ZFR (IntAct/BioGRID) [PMID 23752268]; ZMYM2 (IntAct/BioGRID) [PMID 23752268]; ZNF326 (IntAct/BioGRID) [PMID 23752268].